Organism: Homo sapiens
Source: Rat Genome Database disease ontology annotations
Evidence codes: IAGP association of genotype and phenotype; IDA direct assay; IEP expression pattern

Genes annotated directly (11):
- MIR210 (microRNA 210): severity, IEP PMID:31487655; IEP PMID:33778218
- ACVR1 (activin A receptor type 1): severity, IEP PMID:24331737
- COL4A2 (collagen type IV alpha 2 chain): severity, IEP PMID:24331737
- ERAP1 (endoplasmic reticulum aminopeptidase 1): severity, IEP PMID:24331737
- RBP4 (retinol binding protein 4): severity, IEP PMID:19573524; IEP PMID:27279411; IEP PMID:31949674
- GPX3 (glutathione peroxidase 3): IEP PMID:8476834
- MIR155 (microRNA 155): severity, IEP PMID:31487655
- H19 (H19 imprinted maternally expressed transcript): severity, IDA PMID:24969494
- LNPEP (leucyl and cystinyl aminopeptidase): severity, IEP PMID:24331737
- APEX1 (apurinic/apyrimidinic endodeoxyribonuclease 1): susceptibility, IAGP PMID:24619222
- ERAP2 (endoplasmic reticulum aminopeptidase 2): severity, IEP PMID:24331737

Further genes annotated to more specific terms (6):
- FASLG (Fas ligand)
- CD40LG (CD40 ligand)
- AHSP (alpha hemoglobin stabilizing protein)
- ERBB2 (erb-b2 receptor tyrosine kinase 2)
- ADAMTS13 (ADAM metallopeptidase with thrombospondin type 1 motif 13)
- FAS (Fas cell surface death receptor)

Disease: severe pre-eclampsia
A pre-eclampsia that has symptom at least one of the following: SBP of 160mm HG or higher or DPB of 110mm HG or higher on 2 occasions at least 6 hours apart, proteinuria more than 5g in a 24-hour collection, pulmonary edema or cyanosis, oliguria, persistent headaches, epigastric pain and/or impaired liver function, thrombocytopenia, oligohydramnios, decreased fetal growth or placental abruption.
Identifier: DOID:13129
Synonyms: antepartum severe pre-eclampsia; postpartum severe pre-eclampsia; severe preeclampsia; severe pre-eclampsia, with delivery
Parent terms: is a pre-eclampsia
Child terms with annotated genes: HELLP syndrome (6)
